Gene list: COLO-783
Species: Homo sapiens
Database: Harmonizome dataset COSMIC Cell Line Gene CNV Profiles
Set type: cell line
Association: gene-cell line associations by copy number variation of gene across cell lines
Measurement: copy number variation by microarray

Low copy number (270):
SNAI3-AS1, RNF166, ZNF276, LINC00304, CDT1, TUBB3, ACSF3, ZC3H18, CPNE7, SPG7, MIR4722, PABPN1L, GALNS, SPIRE2, LOC100287036, ZNF469, HEATR3, MIR5189, CHMP1A, CDH15, DPEP1, ZFPM1, MVD, CENPBD1P, SNAI3,
FANCA, SLC22A31, PIEZO1, DEF8, VPS9D1, TRAPPC2L, CBFA2T3, SPATA2L, IL17C, APRT, CNEP1R1, LOC400558, CYBA, TCF25, SNORD68, CDK10, CTU2, RPL13, ZNF778, MC1R, WTAP, DBNDD1, ACAT2, PNLDC1, GAS8-AS1,
EZR-AS1, ADCY7, AFG3L1P, TULP4, TCP1, TMEM181, OSTCP1, CDH13, TENT4B, DYNLT1, DRC4, SYTL3, SNORA20, LOC100129518, PRDM7, MRPL18, SNORA29, SOD2, LINC02901, ZNF423, MIR3918, EZR, FNDC1, TAGAP, RSPH3,
ANKRD11, TG, KCNQ3, TMEM71, HPYR1, SLA, CCN4, NDRG1, PHF20L1, DNAAF11, LCE1D, CNTNAP4, HYDIN, HCCAT5, FA2H, KARS1, CHST5, TERF2IP, LOC100506172, MIR4719, TMEM231, WDR59, MLKL, TMEM170A, MON1B,
ADAMTS18, SYCE1L, LOC283922, RFWD3, BCAR1, CFDP1, GABARAPL2, CENPN, CTRB2, ZFP1, LDHD, ADAT1, ZNRF1, GLG1, CHST6, CTRB1, CLEC18B, CMC2, PSMD7, MIR1538, C16orf46, NQO1, VAC14-AS1, NOB1, CYB5B,
WWP2, DYNLRB2, GCSH, CLEC3A, PMFBP1, VAT1L, ATMIN, CDYL2, VAC14, FTO, NFAT5, CDH8, MAF, RPGRIP1L, E2F4, DDX19A, FBXL8, DDX19B, CARMIL2, VPS4A, MIR140, SNORD111, CTRL, CTCF, TAT,
CLEC18C, ZNF19, ZFP90, AARS1, IST1, PLEKHG4, TPPP3, PLCG2, SF3B3, SNORD71, HSD17B2, LCAT, ESRP2, ST3GAL2, SDR42E1, COG4, CLEC18A, SMPD3, FHOD1, AP1G1, NUTF2, CMIP, PDF, FBXL9P, MIR328,
MPHOSPH6, NFATC3, HPR, HSD11B2, PHLPP2, EDC4, ZNF23, LOC100506083, SLC9A5, COG8, DHX38, KCTD19, SNORD111B, EXOC3L1, SLC7A6, CHST4, PSKH1, ATP6V0D1, CENPT, HSF4, FCSK, UTP4, ACD, TERF2, LRRC36,
B3GNT9, DDX28, PARD6A, HP, DPEP3, C16orf86, TSNAXIP1, NRN1L, PLA2G15, SLC7A6OS, ENKD1, ZNF821, DHODH, IL34, RANBP10, PSMB10, EXOSC6, CHTF8, LOC100129617, ATXN1L, AGRP, MARVELD3, MIR4720, MATCAP1, HAS3,
MTSS2, RIPOR1, GFOD2, ZDHHC1, SLC12A4, TMEM208, GAN, DPEP2, TRADD, CALB2, TMED6, TXNL4B, ELMO3, PKD1L3, NOL3, SNORA70D, THAP11, NUDT7, PRMT7, SNTB2, NIP7, ZFHX3, LOC643802, AKTIP, CHD9,
RBL2, PKD1L2, LINC02911, PHAF1, CBFB, LINC00919, PDXDC2P-NPIPB14P, SNX20, BRD7, MIR1972-1, TANGO6, NKD1, TOX3, NOD2, CYLD, PDPR, CDH3, SNORD112, CDH1, WWOX
